# establishment of mitotic sister chromatid cohesion

Organism: Xenopus tropicalis
Source: Gene Ontology annotations
Aspect: biological process
Evidence codes: IBA biological aspect of ancestor; ISS sequence or structural similarity

The process in which the sister chromatids of a replicated chromosome become joined along the entire length of the chromosome during S phase during a mitotic cell cycle.

Genes annotated directly (2):
- naa50 (N(alpha)-acetyltransferase 50, NatE catalytic subunit): acts upstream of or within, ISS
- nipbl (NIPBL, cohesin loading factor): involved in, IBA

Identifier: GO:0034087
Parent terms: is a establishment of sister chromatid cohesion; is a mitotic cell cycle process; part of mitotic sister chromatid cohesion
